GO term: mitotic chromosome movement towards spindle pole
Species: Mus musculus
Database: Gene Ontology annotations
Description: The cell cycle process in which the directed movement of chromosomes from the center of the spindle towards the spindle poles occurs. This mediates by the shortening of microtubules attached to the chromosomes, during mitosis.
Identifier: GO:0007079
Synonyms: chromosome migration to spindle pole during mitosis; chromosome movement towards spindle pole during mitosis; mitotic chromosome movement to spindle pole; mitotic sister chromosome movement towards spindle pole; sister chromosome movement towards spindle pole during mitosis
Parent terms: is a chromosome movement towards spindle pole; is a mitotic cell cycle process; part of mitotic sister chromatid segregation
Aspect: biological process
Evidence codes: IBA biological aspect of ancestor; IEA electronic annotation; ISO sequence orthology

Genes annotated directly (5):
- Cenpe (centromere protein E): involved in, ISO
- Katnb1 (katanin p80 (WD40-containing) subunit B 1): involved in, IEA
- Kif18a (kinesin family member 18A): involved in, IBA
- Kif18b (kinesin family member 18B): involved in, IBA
- Kpnb1 (karyopherin subunit beta 1): involved in, IEA; ISO
